Transcription factor: ZNF311 (zinc finger protein 311)
Species: Homo sapiens
Database: ChEA3 tissue library, endocrine glands
Content: genes co-expressed with the factor in samples of this tissue

Co-expressed genes (300):
ANXA9, CAMSAP3, ODAD4, RUSF1, CDS1, RING1, GGT7, RXRB, ZBTB4, F11R, APMAP, RECQL5, DNAJB2, OSBPL7, ERLIN2, SPRYD3, DDR1, EPCAM, NCSTN, PRSS16, DCAF8, EIF4E3, ARHGEF16, PCK2, RAB25,
PTPN21, SEPTIN8, ERBB2, CLDN7, ZBTB22, AC006449.1, AC006449.2, CNKSR1, CRTC1, DDX42, OVOL2, RAB11B, AP1M2, TBCD, DYNLRB2, RP11-154P18.2, CSRP1, MMP15, NHLRC1, HTATSF1, SIGIRR, GPR107, GPR108, VPS16, NFE2L1,
AF186192.5, EFEMP2, CTD-2331H12.5, CDC50B, ZNF214, NAP1L2, PPARD, AGAP3, TMEM125, SPINT2, PARP3, ZMIZ2, TMEM129, SLC25A23, EPS8L1, FAAH, ZMYND11, ORMDL3, TOM1L2, ARMCX2, GORASP1, PBXIP1, RIBC2, NFKBIL1, MTARC2,
ESRP2, SLC38A10, STXBP2, ISY1-RAB43, KCTD10, IGSF8, CMTM4, LRPAP1, RORC, CFAP36, ZNF204P, MYH14, SLC34A3, CIMAP3, TEKT2, DLG3, PGAP3, SACK1H, CROT, PNMA6A, HGSNAT, EMC10, RETREG2, TTC9, GNL1,
ECI1, ZNF862, SARS1, RRBP1, ST6GALNAC2, TEX261, ACOX2, FAAH2, CAPNS1, TRAK1, ZSCAN18, WDR6, CBX7, JUP, ARVCF, LRRC75B, DAP, PPIL2, CLDN4, DNASE2, BDH2, UBQLNL, NBR1, PPIC, REEP5,
PATZ1, TPD52, C9orf50, PFKL, FSCN2, UPF3A, MYO5B, PBX2, CDH1, ST14, HID1, CFAP298, LBH, PRPF6, VANGL2, EXOC7, AKAP3, KRT18P13, GBA2, PPP1R14C, RBBP8NL, SSH3, NT5C2, C16orf89, LPAR2,
ZC3H7B, GRIK5, TNK1, SPIN1, FUCA1, PKMP3, ZNF209P, RHPN1, HNRNPUL2, PRSS8, HSD17B4, IFT140, BTC, TPT1, C1orf210, DYNC2I2, STAT6, ARL1, TDRP, ANO7L1, OR7E102P, SUPT5H, BMP7, ADGRG1, N4BP1,
VSIG2, PJVK, ZBTB42, CAPSL, ATP9A, TM9SF2, TXNDC11, ABHD12, TSPOAP1, EXOC3, TJP3, ELMO3, CNDP2, KCNK16, CTC-559E9.12, FBXW4, PCDHGA4, NUCB1, ACTR1B, PDIA3, RAB5B, RP11-488L18.6, HIRA, CUX1, PAFAH1B1,
TMEM9B, ABCA3, AKT2, PLXNB1, XXCOS-LUCA11.5, ASMTL, RIOX2, ZMAT1, RGL3, COPG2, GLT8D1, CRELD1, ZNF575, C16orf96, CMA1, ZNF300P1, CDK5RAP3, DTX3, INPP5J, LIMK2, CLDN3, TAPBPL, RBBP9, PGRMC2, FCF1P2,
TMBIM1, PCDH8, ZNF512B, DUX4L27, TMEM141, OLFML2A, MXRA7, CCHCR1, CCDC92, SLC12A4, VAPB, ITM2B, EIF3C, CSNK1D, PCYOX1, PERP, GPR27, SLC39A7, DMRTC1, SEPTIN4, KIFC3, TMC4, RNF38, CDIPT, RNF146,
FLOT2, EVPL, TRIM26, SH3GLB2, USP20, TMEM198B, EYA2, ALG1L13P, LLGL2, TEF, DNAL4, SLIT3, ZNF524, LDHD, CABIN1, PMS2P6, DCST2, STIM1, SYCE3, MAGED2, ZFP62, ARNT2, CAPN1, XPC, B3GNT9,
HSD17B3, SLC2A10, LRP11, CRB3, TOP2B, PRKCSH, SLC25A29, RALY, FHDC1, UBXN10, RP4-669P10.19, PICK1, NME5, FBXL16, ENPP5, VN1R85P, UBTF, TMED9, PEX6, NDFIP1, CDC16, POLDIP3, RAI1, TCEAL2, TREML3P
